# PD232393

Organism: Homo sapiens
Source: Probes & Drugs

Targets (7):
- ALDH1A1 (aldehyde dehydrogenase 1 family member A1): biochemical pActivity 5.5
- GAA (alpha glucosidase): biochemical pActivity 4.55
- GLA (galactosidase alpha): biochemical pActivity 4.45
- HIF1A (hypoxia inducible factor 1 subunit alpha): biochemical pActivity 5.3
- KDM4E (lysine demethylase 4E): biochemical pActivity 5.5
- M1AAP: biochemical pActivity 4.38
- TGR: biochemical pActivity 4.15
